Gene list: superior olivary nucleus maturation
Species: Homo sapiens
Database: Harmonizome dataset GO Biological Process Annotations 2015
Description: A developmental process, independent of morphogenetic (shape) change, that is required for the superior olivary nucleus to attain its fully functional state. The superior olivary nucleus is a small cylindrical mass on the dorsal surface of the lateral part of the trapezoid body of the pons, and it is situated immediately above the inferior olivary nucleus. It receives projections from the cochlear nucleus and thus is involved in the perception of sound. (Gene Ontology, GO_0021722)
Link: http://amigo.geneontology.org/amigo/term/GO:0021722
Set type: biological process

Genes (2):
CDK5R2, CDK5R1
